Organism: Homo sapiens
Source: Human Protein Atlas

Genes (147):
ABCB4, ACTN1, ACTN2, ACTN3, ACTN4, ACTR10, AFAP1, ALKBH6, ARAP2, ARL14EP, ARMC5, ASAH2, ASAH2B, ASB16, ASCC2, ATP2C2, ATP6V0A2, BCAR1, BTBD7, C11orf96, C4orf36, CAPN12, CHRNA5, CORO2B, CPAMD8,
CUTA, DIP2A, DLGAP4, DND1, DOCK1, DOK5, DOK6, DVL1, EIF2B2, ENAH, ENSG00000289258, EXD3, FABP3, FBLIM1, FBXO28, FCHSD2, FERMT2, FHL2, GAS7, GFRAL, GIT1, GPBP1L1, GRIA4, GUCA1C, HENMT1,
HSH2D, IGSF5, IL33R, ILK, INPP5E, ITGAV, ITGB1, JAK2, KLF11, LASP1, LDB3, LIMA1, LIMD1, LIMS1, LIMS2, LIMS3, LIMS4, LMLN, LPP, LPXN, LRCH4, MISP, MLF1, MTSS2, MYH1,
MYH2, MYH4, MYH6, MYH7, MYH8, MYO5A, NMB, NOB1, PAK2, PALMD, PARVA, PCDH15, PCDHGA2, PCDHGB1, PDLIM2, PDLIM5, PDLIM7, PEAK1, PLAAT1, PLEC, PPFIA1, PRAG1, PTK2, PWWP2A, PXN,
RAET1E, RALA, RAPGEF4, RASAL2, REXO2, RFLNA, RTN4R, SCN9A, SDC1, SENP1, SHROOM4, SIKE1, SLC16A8, SLC4A7, SMIM11, SNX32, SORBS1, TADA1, TATDN3, TES, TGFB1I1, TLE2, TLN1, TLN2, TM4SF20,
TMEM139, TMEM169, TMEM35A, TMEM52B, TMEM53, TNFRSF25, TNFSF13B, TNNT2, TNS1, TNS3, TRAFD1, TRIM62, TRIM71, TRIP6, USP40, VASP, VCL, VIPR2, VTCN1, ZBTB8A, ZNF185, ZYX

Gene class: Focal adhesion sites (subcellular location)
